Transcription factor: ZNF746 (zinc finger protein 746)
Species: Homo sapiens
Database: ChEA3 tissue library, lymphatic
Content: genes co-expressed with the factor in samples of this tissue

Co-expressed genes (300):
UBR4, XPO6, DYRK1A, SIPA1L1, CREBBP, USP24, SP1, EP300, CDAN1, VAC14, SPEN, SOD2, KDM3B, ATXN7, KMT2C, VPS13D, TRRAP, DIDO1, SETD2, LARP4B, SIK3, TFAP4, ASH1L, FAM193A, POGZ,
ATP6V0A2, RP11-274B21.1, KMT2A, KIAA1328, CDK12, RALGAPB, AKR1B15, ATXN3, BRD10, SIMC1, NDST2, RBM33, DCAKD, TMEM131L, ZNF609, RUBCN, AC004824.1, AC004824.2, CBFA2T2, MYO9B, CEP89, TET2, AC131263.1, TNKS, NFKB1,
SCAF4, OLA1P3, RP11-484L7.2, BRPF1, ITPKB, AL691477.1, CCDC120, KATNAL2, AC007347.1, LA16C-431H6.6, ZNF398, SECISBP2, PRRC2C, NCOA1, TMEM131, GATAD2B, FAM228B, NIPAL3, KANSL1, C12orf42, CNOT1, ZCCHC2, MED13, INO80, MYCBP2,
SETD5, MYLK3, SCGB3A2, STK33, HIVEP2, PAPOLG, TNIP3, USP34, CTA-276O3.4, USF3, RP11-712B9.6, RP11-455G16.1, MYSM1, SESN3, ZNF335, REL, NDE1, AC073657.1, CHD2, NIPBL, ARRDC5, MAP3K3, AC008074.1, IGHA1, VPS53,
PHACTR2P1, TMC2, LRRK1, TAF4B, ADGRE2, AGFG1, PLEKHA1, AL365202.1, USP36, CD44, RP11-386I23.1, KDM7A, AL596220.1, IL1B, KDM6B, MTRNR2L6, FARP2, IQCF3, OTUD4, AC107081.1, KYNU, KDM4B, PHF12, AC090154.1, WNK1,
NSD3, CHD8, NOPCHAP1, DPY19L2P2, PHF8, PTPN23, NECTIN4-AS1, KLHL24, RPL7AP10, OR7A5, SYNE2, PROSER3, UBN2, FBXO15, SZT2, RP11-201O14.2, GADL1, TRIM4, RP3-453I5.2, FRAT1, PRPF8, SMG1, HEXIM2, ZBTB25, RP11-392O18.2,
WHAMM, PTPRO, CHRM5, ZNF562, AC009060.1, SART3, MXD1, AKAP13, PNPLA5, GID4, PHF3, KAT6A, INTU, COA1, DNAJC19P5, NPC1, ZFC3H1, ZNF160, CNOT3, JARID2, CEP95, CASZ1, DNAJB7, ZNF236, CTDP1,
ANKRD17, AC005086.2, UBR5, TNFAIP6, PRRC2B, NCOA6, TRMT2B, AGO1, EREG, SMAP2, ANKHD1, RP11-253I19.4, B4GALNT2, RP11-182I10.1, C10orf95, ZNF506, FBXL20, IGKV3-20, RP11-1113L8.6, TNRC6B, SMAD2, RP3-425C14.6, SLC9A8, KDM5C, HELB,
IFNK, SMCHD1, TMEM127, ARL10, MEF2D, PIK3C3, AKR1B10P2, IGKV3D-7, CD300E, UGT8, LHX4, AL353662.1, AL645728.1, SPATA1, SPATA6L, RPL21P123, PRDM14, HPS4, ZFYVE26, SMCR8, COX7CP1, CEP192, KMT2D, MTMR10, GABRB2,
BAZ1A, REV1, ZZEF1, TRAPPC10, GOLGA2P5, MECP2, GALR1, TNKS2, PHF2, HYKK, ZEB2, CLDN20, ATXN7L1, TRAV8-6, PAXIP1, TTC21B, SNRPGP4, ATXN2, BRPF3, BACH1, SMAD3, ZBTB21, ZNF775, AL132640.1, LIX1L,
RP11-597D13.7, OCLM, PPP1R21, KRR1P1, BRD4, UNC80, PTH2R, MED13L, MED14, ARID1A, AJAP1, IKZF1, CCDC169, MAP3K9, RP11-30L15.4, RP11-478C6.4, BRAF, AP001052.1, CTB-20D2.1, ACSF3, RPAP2, NUP98, ZXDA, IGHV6-1, SEC16A,
AC004953.1, LRCH3, RP11-307A17.2, AC093826.1, ITPR3, RP5-1000K24.2, MGRN1, BBIP1, CABLES2, AKAP11, LRCH1, RP13-130D24.1, RREB1, PATL1, ARID1B, ELK4, ACOT11, PLEKHM1, TIGD1, MTRNR2L2, TP53BP2, MDN1, STC1, ANKLE2, RP11-536C10.3
